microRNA set: GO0050916 sensory perception of sweet taste
Species: Mus musculus
Database: miEAA, miRWalk GO mature

microRNAs (5):
mmu-miR-124-3p, mmu-miR-136-5p, mmu-miR-15a-5p, mmu-miR-24-3p, mmu-miR-541-5p
